Set: atp-dependent dna helicase activity
Species: Homo sapiens
Database: Harmonizome dataset GO Molecular Function Annotations 2015
Description: Catalysis of the reaction: ATP + H2O = ADP + phosphate; this reaction drives the unwinding of the DNA helix. (Gene Ontology, GO_0004003)
Link: http://amigo.geneontology.org/amigo/term/GO:0004003
Set type: molecular function

Genes (32):
CHD3, CHD1, CHD1L, XRCC5, DDX11, XRCC6, MCM6, RAD50, RUVBL2, BLM, DDX3X, NBN, HELB, GTF2H4, FBH1, ERCC2, ASCC3, ERCC3, RECQL, DHX9, RTEL1, MCM4, RECQL4, G3BP1, CHD4,
PIF1, WRN, MCM7, CHD2, IGHMBP2, MRE11, BRIP1
